Organism: Mus musculus
Source: TargetScan Mouse
Method: predicted from conserved seed matches in 3' UTRs; 8mer sites are usually the strongest, then 7mer-m8 and 7mer-A1

Predicted targets whose best site is 7mer-1a (44):
- A930016O22Rik (RIKEN cDNA A930016O22 gene)
- Acsf2 (acyl-CoA synthetase family member 2)
- Acvr1b (activin A receptor, type 1B)
- Alpk3 (alpha-kinase 3)
- Arhgap32 (Rho GTPase activating protein 32)
- Bmpr2 (bone morphogenetic protein receptor type 2)
- C8b (complement component 8, beta polypeptide)
- Cirsr (corepressor of RBPJ and splicing regulator)
- Cmtr1 (cap methyltransferase 1)
- Cyb5rl (cytochrome b5 reductase-like)
- Elfn2 (leucine rich repeat and fibronectin type III, extracellular 2)
- Fzd5 (frizzled class receptor 5)
- Gpr26 (G protein-coupled receptor 26)
- Gprin3 (GPRIN family member 3)
- Gse1 (genetic suppressor element 1, coiled-coil protein)
- Hhip (Hedgehog-interacting protein)
- Hspa2 (heat shock protein family A (Hsp70) member 2)
- Kcnh7 (potassium voltage-gated channel, subfamily H (eag-related), member 7)
- Kcnk10 (potassium channel, subfamily K, member 10)
- Kcnk3 (potassium channel, subfamily K, member 3)
- Kcns3 (potassium voltage-gated channel, delayed-rectifier, subfamily S, member 3)
- Mat2a (methionine adenosyltransferase 2A)
- Mgrn1 (mahogunin, ring finger 1)
- Naa11 (N(alpha)-acetyltransferase 11, NatA catalytic subunit)
- Nbl1 (NBL1, DAN family BMP antagonist)
- Nova2 (NOVA alternative splicing regulator 2)
- Ociad1 (OCIA domain containing 1)
- Pdk3 (pyruvate dehydrogenase kinase, isoenzyme 3)
- Pdzrn3 (PDZ domain containing RING finger 3)
- Prorsd1 (prolyl-tRNA synthetase domain containing 1)
- Rab30 (RAB30, member RAS oncogene family)
- Stx12 (syntaxin 12)
- Sumo2 (small ubiquitin-like modifier 2)
- Suox (sulfite oxidase)
- Thap11 (THAP domain containing 11)
- Tmem9 (transmembrane protein 9)
- Tnpo2 (transportin 2 (importin 3, karyopherin beta 2b))
- Traf4 (TNF receptor associated factor 4)
- Tubgcp6 (tubulin, gamma complex component 6)
- Ubtd2 (ubiquitin domain containing 2)
- Xpo7 (exportin 7)
- Zcchc14 (zinc finger, CCHC domain containing 14)
- Zfhx2 (zinc finger homeobox 2)
- Zfp281 (zinc finger protein 281)

Predicted targets whose best site is 7mer-m8 (82):
- Ankrd11 (ankyrin repeat domain 11)
- Ankrd63 (ankyrin repeat domain 63)
- Ap3m1 (adaptor-related protein complex 3, mu 1 subunit)
- Apold1 (apolipoprotein L domain containing 1)
- Ar (androgen receptor)
- B230219D22Rik (RIKEN cDNA B230219D22 gene)
- Braf (B-Raf proto-oncogene, serine/threonine kinase)
- Carnmt1 (carnosine N-methyltransferase 1)
- Ccnq (cyclin Q)
- Cntn1 (contactin 1)
- Commd1 (COMM domain containing 1)
- Cpd (carboxypeptidase D)
- Cpeb4 (cytoplasmic polyadenylation element binding protein 4)
- Dis3 (DIS3 homolog, exosome endoribonuclease and 3'-5' exoribonuclease)
- Dixdc1 (DIX domain containing 1)
- E2f1 (E2F transcription factor 1)
- Elk1 (ETS transcription factor ELK1)
- Exph5 (exophilin 5)
- Fbxl14 (F-box and leucine-rich repeat protein 14)
- Gm10742 (predicted gene 10742)
- Golim4 (golgi integral membrane protein 4)
- Grid1 (glutamate receptor, ionotropic, delta 1)
- Hipk2 (homeodomain interacting protein kinase 2)
- Hs3st1 (heparan sulfate (glucosamine) 3-O-sulfotransferase 1)
- Ino80 (INO80 complex subunit)
- Ipo7 (importin 7)
- Kcnd1 (potassium voltage-gated channel, Shal-related family, member 1)
- Kctd16 (potassium channel tetramerisation domain containing 16)
- Lmo4 (LIM domain only 4)
- Lmtk3 (lemur tyrosine kinase 3)
- Mapk9 (mitogen-activated protein kinase 9)
- Mindy2 (MINDY lysine 48 deubiquitinase 2)
- Mink1 (misshapen-like kinase 1 (zebrafish))
- Mllt11 (myeloid/lymphoid or mixed-lineage leukemia; translocated to, 11)
- Mob1b (MOB kinase activator 1B)
- Mospd1 (motile sperm domain containing 1)
- Mrps16 (mitochondrial ribosomal protein S16)
- Msantd2 (Myb/SANT-like DNA-binding domain containing 2)
- Msl2 (MSL complex subunit 2)
- Mtch2 (mitochondrial carrier 2)
- Myoz1 (myozenin 1)
- Nanos1 (nanos C2HC-type zinc finger 1)
- Ncaph2 (non-SMC condensin II complex, subunit H2)
- Npas3 (neuronal PAS domain protein 3)
- Nr1h4 (nuclear receptor subfamily 1, group H, member 4)
- Nrk (Nik related kinase)
- Nsun3 (NOL1/NOP2/Sun domain family member 3)
- Paqr9 (progestin and adipoQ receptor family member IX)
- Patl1 (protein associated with topoisomerase II homolog 1 (yeast))
- Pbx3 (pre B cell leukemia homeobox 3)
- Pde6h (phosphodiesterase 6H, cGMP-specific, cone, gamma)
- Peg10 (paternally expressed 10)
- Pfkfb2 (6-phosphofructo-2-kinase/fructose-2,6-biphosphatase 2)
- Phex (phosphate regulating endopeptidase homolog, X-linked)
- Ppargc1a (peroxisome proliferative activated receptor, gamma, coactivator 1 alpha)
- Ppp1r18 (protein phosphatase 1, regulatory subunit 18)
- Ptbp2 (polypyrimidine tract binding protein 2)
- Ptprr (protein tyrosine phosphatase receptor type R)
- Purb (purine rich element binding protein B)
- Rab21 (RAB21, member RAS oncogene family)
- Rbm15b (RNA binding motif protein 15B)
- Rgs4 (regulator of G-protein signaling 4)
- Rnf139 (ring finger protein 139)
- Rpgrip1l (Rpgrip1-like)
- Rybp (RING1 and YY1 binding protein)
- Septin3 (septin 3)
- Slc39a5 (solute carrier family 39 (metal ion transporter), member 5)
- Slc7a2 (solute carrier family 7 (cationic amino acid transporter, y+ system), member 2)
- Sorcs1 (sortilin-related VPS10 domain containing receptor 1)
- Sri (sorcin)
- Srsf1 (serine and arginine-rich splicing factor 1)
- Tbx6 (T-box 6)
- Tet3 (tet methylcytosine dioxygenase 3)
- Tmem121b (transmembrane protein 121B)
- Tmem185b (transmembrane protein 185B)
- Trpm6 (transient receptor potential cation channel, subfamily M, member 6)
- Tsc22d2 (TSC22 domain family, member 2)
- Usp37 (ubiquitin specific peptidase 37)
- Yes1 (YES proto-oncogene 1, Src family tyrosine kinase)
- Zbtb20 (zinc finger and BTB domain containing 20)
- Zbtb5 (zinc finger and BTB domain containing 5)
- Zic3 (zinc finger protein of the cerebellum 3)

Predicted targets whose best site is 8mer (168):
4921524J17Rik, Abcb1a, Abhd16b, Ace3, Ahcy, Ammecr1l, Antxr2, Aph1b, Arhgap5, Arhgef15, Arid5b, Arl10, Atmin, Atpsckmt, BC005537, Bcl7b, Bptf, Brk1, Cacul1, Cbx4, Ccdc162, Ccdc66, Cd24a, Cd99l2, Cdv3,
Cnot7, Cntn5, Cntrob, Col6a6, Cop1, Cpeb2, Creb1, Creb3l2, Crebzf, Cttnbp2, Dcaf7, Dld, Dlg1, Dmac2l, Ensa, Entpd1, Esrrg, Etf1, Extl3, F13b, Fam120a, Frem2, Frrs1, Fzd4, Galnt1,
Gcnt3, Gdf6, Gdf7, Gdi2, Glipr2, Gm15737, Gm6871, Gng3, Gosr1, Gprasp3, Heph, Hoxc10, Hs6st3, Hspa13, Htatip2, Hydin, Ikzf4, Irak2, Kbtbd6, Kcna4, Kifbp, Klhl15, Lin52, Lnpep, Lyl1,
Lzts3, Man1c1, Map2k4, Map3k1, Mkln1, Mtmr4, Mtmr7, Mtpn, Mtx2, Myo3b, Ncoa4, Ncs1, Nepn, Nfib, Nhsl3, Ntn3, Pabir1, Pcdh1, Pcdh19, Pdc, Phf21a, Plcxd3, Plekha8, Pmp22, Pole,
Ppp2r2a, Prdm16, Prlr, Prom2, Prpf4, Prss12, Psd3, Psme4, Ptchd4, Ptpn2, Pura, Pwwp2a, Rad51, Radil, Rap2c, Rbm33, Rbms2, Rbmx, Rdh7, Ret, Rif1, Rmdn2, Rpp21, Rpusd4, Samd8,
Samhd1, Saxo6, Sema4c, Sgip1, Sgpl1, Slc2a3, Slc7a3, Smarcd1, Smg1, Socs4, Srl, St8sia2, Stt3b, Stx17, Syde1, Tanc2, Tasl2, Tcf12, Tfam, Tgfb2, Thoc6, Tm9sf3, Tmem161b, Tmem178b, Tmem233,
Tmx4, Tnpo1, Trpc4ap, Tspan3, Tstd2, Uggt1, Wasf3, Wfdc5, Wnk1, Zbtb33, Zbtb6, Zfp449, Zfp462, Zfp472, Zfp710, Zfp827, Zfp92, Zswim9

microRNA family: miR-136-5p
